Organism: Rattus norvegicus
Source: Rat Genome Database disease ontology annotations
Evidence codes: ISO sequence orthology

Genes annotated directly (2):
- Lamb2 (laminin subunit beta 2): ISO from OMIM; ISO from ClinVar PMID:15367484
- Ppp2r5d (protein phosphatase 2, regulatory subunit B', delta): ISO from ClinVar PMID:25741868

Disease: nephrotic syndrome type 5
A familial nephrotic syndrome characterized by prenatal or neonatal onset of progressive renal failure with proteinurea and edema that has material basis in homozygous or compound heterozygous mutation in the LAMB2 gene on chromosome 3p.
Identifier: DOID:0080380
Synonyms: Diffuse Renal Mesangial Sclerosis, with Ocular Abnormalities; nephrotic syndrome type 5, with or without ocular abnormalities; NPHS5
Parent terms: is a autosomal recessive disease; is a Congenital Nephrotic Syndrome with or without Ocular Abnormalities; is a Sclerosis
